Cell type: Monocyte, Olfactory neuroepithelium
Species: Homo sapiens
Database: CellMarker 2.0
Cell Ontology: CL:0000576
Papers: Single cell analysis of olfactory neurogenesis and differentiation in adult humans. Nature neuroscience 2020 (PMID 32066986)
Tissue: Olfactory neuroepithelium
Condition: normal

Marker genes (3):
- CD14 (CD14 molecule): experiment (PMID 32066986)
- CLEC10A (C-type lectin domain containing 10A): experiment (PMID 32066986)
- S100A12 (S100 calcium binding protein A12): experiment (PMID 32066986)
